GO term: GMP synthase (glutamine-hydrolyzing) activity
Species: Escherichia coli K-12
Database: Gene Ontology annotations
Description: Catalysis of the reaction: ATP + XMP + L-glutamine + H2O = AMP + diphosphate + GMP + L-glutamate + 2H+.
Identifier: GO:0003922
Parent terms: is a carbon-nitrogen ligase activity, with glutamine as amido-N-donor
Child terms with annotated genes: GMP synthase activity (1)
Aspect: molecular function
Evidence codes: IDA direct assay; IEA electronic annotation

Genes annotated directly (1):
- guaA (GMP synthetase): enables, IDA PMID:9890911; IEA
